Organism: Homo sapiens
Source: Enrichr library Rare Diseases GeneRIF ARCHS4 Predictions
Set type: genes associated with a disease
Resource: https://www.ncbi.nlm.nih.gov/gene/about-generif

Genes (200):
MYD88 TFEB RIN3 TCIRG1 NCF2 ADGRE2 APOBR MYO9B RHOG CEBPB PPM1M ITGAX GPR84 SIRPA SLC43A2 SIGLEC1 RPS6KA1 ADA2 IFI30 MYO1G ARHGAP4 OSCAR CD14 ACSL1 APBB1IP
LITAF PIK3AP1 IRF5 PARP10 THEMIS2 HCK PARP14 LAPTM5 FCER1G RNF19B EVI2B TNFRSF14 MSC DOK3 EHD1 CSF2RB HLA-E CD274 IFNGR2 ELF4 PLCB2 CTSZ LGALS9 UNC93B1 ARAP1
IRF1 SPI1 IRF9 LYN TMEM127 OAS1 ADCY7 CFP VASP EMILIN2 ARHGAP30 TLR2 IL10RA IL6R STAT6 CLEC4E AOAH FGR ARHGAP27 CYTH4 ITGAM TBXAS1 TNFRSF1B GBP2 TGFB1
WIPF1 CD40 VAV1 GPSM3 ARRB2 NFAM1 HLA-A C3AR1 MAN2B1 SLC15A3 SIPA1 HK3 CYTH1 WAS PILRA SLAMF7 EFHD2 GRN CD4 GMIP CASP4 SIGLEC9 ICAM1 TNFAIP2 CD53
DOCK2 PLEKHO1 HCLS1 PIK3R5 MGAT1 TAP1 TYMP LILRA6 CYBB STXBP2 CORO1A OAS2 NOD2 NADK ZC3H12A NFKB2 PARP12 PLAUR LILRB3 FERMT3 CASP5 NLRC5 TRAF1 MYO1F OGFR
FMNL1 CSF1R ELL GNAI2 CCR5 SMAP2 PTAFR NCKAP1L LILRB2 TICAM1 PTPN6 SH3BP1 NCF4 AQP9 ADORA2A PLEKHO2 ARHGAP45 LSP1 HLA-DRB1 TOM1 LCP2 MPEG1 ADGRE5 TLR8 CD68
ARHGAP25 NCF1 MX2 EHBP1L1 ALOX5 C5AR1 PRKCD RASSF5 PSAP AP5B1 HLA-B CCR1 PLBD1 PPP1R18 NPL LILRB4 HELZ2 FCGRT SQOR CYBA LILRB1 NCF1B AMPD3 SBNO2 LRRC25
NINJ1 CSK TNIP1 IL17RA LCP1 ADAM8 PARVG BCL3 TLR4 CD86 CTSS SECTM1 GPR132 TRIM25 STK40 RELB NFKB1 STX11 IRF7 VSIR MOB3C NFKBIE DHX58 TYROBP NCF1C

Set: Still's disease adult onset
